Cell type: Transient cells
Species: Mus musculus
Database: PanglaoDB
Organ: Kidney
Germ layer: Mesoderm

Canonical markers (2):
- Parm1 (prostate androgen-regulated mucin-like protein 1)
- Syt7 (synaptotagmin VII)

Other markers (21):
Clcnkb, Ca12, Tmem117, Rhbg, Ogdh, Itgav, Insrr, Sec23b, Pip4k2c, St14, Ctnnb1, Hepacam2, Tmem50b, Slc43a2, Enpp5, Slc26a4, Aco2, Col18a1, Cdc42bpb, Smpd1, Gclc
